Cell type: Glomerular epithelial cell, Renal glomerulus
Species: Homo sapiens
Database: CellMarker 2.0
Papers: The plasma membrane-actin linking protein, ezrin, is a glomerular epithelial cell marker in glomerulogenesis, in the adult kidney and in glomerular injury. Kidney international 1998 (PMID 9853258)
Tissue: Renal glomerulus
Condition: normal

Marker genes (1):
- Ezrin: experiment (PMID 9853258)
